GO term: L-aspartate:2-oxoglutarate transaminase activity
Species: Caenorhabditis elegans
Database: Gene Ontology annotations
Description: Catalysis of the reaction: L-aspartate + 2-oxoglutarate = oxaloacetate + L-glutamate.
Identifier: GO:0004069
Synonyms: L-aspartate:2-oxoglutarate aminotransferase activity
Parent terms: is a amino acid transaminase activity
Aspect: molecular function
Evidence codes: IBA biological aspect of ancestor; IDA direct assay; IEA electronic annotation; ISS sequence or structural similarity

Genes annotated directly (3):
- got-1.2 (Aspartate aminotransferase, cytoplasmic): enables, IDA PMID:29649217; IEA; ISS; IBA
- got-2.1 (Aspartate aminotransferase): enables, IEA; IBA
- got-2.2 (Aspartate aminotransferase): enables, IEA; IBA
